cation binding
Candida albicans SC5314, Gene Ontology annotations

Binding to a cation, a charged atom or group of atoms with a net positive charge.

Identifier: GO:0043169
Parent terms: is a ion binding
Child terms with annotated genes: AMP binding (5); thiamine binding (1); thiamine pyrophosphate binding (5); phosphatidylcholine binding (1); metal ion binding (374); serine binding (1); proton binding (1)
Aspect: molecular function
Further genes annotated only to more specific terms: 385
Evidence codes: IEA electronic annotation

Genes annotated directly: enables, IEA (5):
GLC3 PTC1 PTC2 PTC4 PTC5
